TFDP1 (transcription factor Dp-1)
Homo sapiens, ChEA3, ReMap ChIP-seq library

Content: genes near the strongest ChIP-seq peaks of the factor, merged over experiments

Putative targets (1448):
BCR, SDF2L1, CCDC116, YDJC, MIR301B, MIR130B, HNRNPF, SNORD3J, PPIL2, JUNB, GP1BB, MIR5684, RN7SL280P, H4C9, H2BC12, FIBCD1, H2AC12, MIR3143, MIR6816, RANBP1, PRDX2, TRMT2A, QRFP, NEK8, TUBB,
AIF1L, TLCD1, H2AC11, MDC1, H2BC11, SNORD4B, SNORD42A, SNORD4A, LINC01962, SNORD42B, BHLHE40-AS1, MIR5188, AURKB, YPEL1, LAMC3, BHLHE40, UBC, SEPTIN5, SYNGR3, GFER, NOXO1, RPL23A, RNASEH2A, KCNH2, ANXA2R,
RAB34, LINC00324, TRIM7, NOS3, BORCS6, MED15, KLHL22, TBL3, ANTKMT, RAB36, RSPH14, NRARP, SNORA77B, RNF151, H4C8, METRN, HAGHL, CCDC78, LYL1, RNU6-927P, SNORA78, TOR4A, SNHG9, MIR142, RPS2,
TSPOAP1, EGFL7, TUBB4B, MIR1306, MIR3618, SNORA64, H4C2, SNORA10, TRAF4, HMGN4, PROCA1, MIR126, TRMT1, ZDHHC8, MDC1-AS1, NACC1, TRIM41, NEAT1, MIR4638, CIMIP2A, CCDC85B, MIR4736, NELFB, ZNF487, H3C2,
FIBP, DGCR8, H4C1, TSPOAP1-AS1, STPG3-AS1, TMEM107, NR1D1, PER1, STPG3, CCDC106, H3C1, ZNF581, H2AC4, ZNF580, NDUFB10, H2AX, RECQL4, LRRC14, BBC3, NUP214, SNORD118, VAMP2, MIR6883, MAZ, HMBS,
ZBTB35, SRRT, GAPDH, PIM1, HES1, FBXL16, CCDC9, ZNF598, NPW, RPL3L, H1-1, H2BC17, H2AC17, NDUFAF6, H3C12, FOSL1, RNU6-881P, CCNE2, DLGAP1-AS2, IER2, STX10, SLC33A2, H2BC13, H2AC13, ATP5F1D,
C6orf47, CSNK2B, MIDN, ANP32B, H3C10, LINC02453, PRRT2, CTSW, MIR3190, MAD2L1BP, E2F2, BSG, C6orf47-AS1, ZCWPW1, MEPCE, GPANK1, GTPBP2, RNU7-26P, TBX6, ZNF784, UFSP1, CBARP, MIR6875, PRAME, LINC01816,
TRIB3, RN7SL812P, TRIP6, LINC00880, TMPO, CIRBP-AS1, PTP4A2, H2AC14, TFAP4, LRRC24, H2BC14, BAG6, TBX1, TMPO-AS1, HCN2, PAGR1, RN7SL263P, APOM, TANGO2, ARVCF, C2CD2L, PPP4C, MT-TR, MT-ND4L, MT-ND4,
DDIT4-AS1, MT-ND3, DDIT4, MT-TG, DLGAP1-AS1, MT-TH, MT-TS2, MT-TL2, MT-ND5, CLIC1, SLC34A3, MSH5, MSH5-SAPCD1, MT-CO3, FN3K, RN7SL215P, DDAH2, RAD23A, PPP1R35, MT-ATP6, FLOT1, CIRBP, MT-ATP8, MT-TK, C8orf82,
MIR3189, IER3-AS1, PPM1F, NR4A2, LY6G5B, MT-CO2, MIR6515, ALDOA, MT-TD, MT-TS1, RN7SL219P, AGPAT2, H2BC3, CALR, MT-ND6, MT-TE, MT-CYB, ID3, EFEMP2, H4C11, YPEL3, ZNF692, SNORD24, SNORD36B, SNORD36A,
SNORD36C, RPL7A, MED22, H3C3, FAM174C, GPT, HES7, MT-CO1, MT-TY, MT-TC, LRRC25, CIAO3, MT-TN, NRM, MT-TA, MT-TW, GADD45GIP1, PRCC, LMNTD2, CBX8, RASSF7, NFE2, BCOR, ZFP36L1, COPZ1,
MT-TT, ARHGDIA, OAZ1, DDX39A, IER3, MT-TP, SPEN, JSRP1, IRF2BP2, ACTB, AP4M1, PKMYT1, MT-ND2, MT-TM, MT-TQ, IVNS1ABP, MT-TI, SURF2, MCM7, HSP90AB1, SURF1, ISG15, RPL13A, DAND5, HES4,
PDIK1L, HNRNPA1, CBX5, MT-ND1, MT-TL1, SNORD32A, U2AF2, MVP, DHH, RNF224, MIR185, SNORD33, MIB2, ACHE, GDF15, FARSA, SNORD34, HLA-DMA, IGLC7, ICAM1, SNORD35A, LINC01556, IGLJ7, BRD2, ALYREF,
LMBR1L, H4C12, H1-2, P4HB, MRPL24, JADE1, ALOXE3, FARSA-AS1, PPP1R18, MIR106B, ANAPC11, MIR93, TXNRD2, COMT, MIR25, BEST2, UNC45A, SYCE2, MIR5695, IGLJ6, MT-RNR2, NPB, TBCD, MT-TV, MIR4647,
PTMA, MAFG, MILIP, FLT3LG, GBA1, MSL1, RNY1P9, MIR210, GPR84, DPAGT1, MALAT1, MIR210HG, RSPH9, RN7SL525P, ZBTB45, TRIM28, PAQR4, GASAL1, MIR636, CTDSP1, HSPA1B, SRSF2, PIH1D1, MT-RNR1, SSBP4,
SIRT7, MT-TF, ALDH16A1, MFSD11, ESYT1, ZC3H10, COPS6, MIR1244-1, CYSRT1, RPL41, CARHSP1, ICAM4, SLC35B2, LINC01569, IGLJ5, GREP1, MRPL12, H2BC10, SNHG32, KIF22, LINC00656, BCL7C, ICAM5, HCG11, PTBP1,
MIR762, RPS11, MIR26B, CTF1, LY6G6C, SNORD48, MIR6807, H4C13, GNAZ, FRMD8, PRR14, PCYT2, SCARB1, TLCD3B, TPGS1, HDGF, MIR4754, RPS5, ZNF837, H3C11, H4C5, HDAC6, SUMO3, CBX3, HNRNPA2B1,
HSPA1A, CKS1B, H3C4, H2BC15, PYCR1, SHC1, HSPA1L, CFL1, SLC27A5, H2AC7, H2BC7, H3C8, TASOR2, MIR4258, FBRS, H2AC15, LY6G5C, WDR24, HDDC3, CDKN1B, ZFP36L2, SURF6, FNDC10, SNORD52, APOLD1,
GMPS, LINC01126, EGR1, GIGYF1, SLC25A10, CHMP2A, SNORD35B, DNAJC22, LSM2, HEMGN, HMGA1, SLC12A9-AS1, IGLJ4, LINC01977, H1-5, H4C4, PHRF1, PPP1R3E, KISS1R, TUBA1B, MIR4732, TMEM129, TACC3, FHL3, SLBP,
MIR144, MYADML2, MIR6786, KLF16, METTL23, JMJD6, MPIG6B, AP2S1, MAN2A2, MIR451A, INAFM1, RNU6-560P, RNF208, SHF, LINC02166, HOMEZ, MIR3917, H2AC16, ENTREP3, PAQR7, UTP11, TNPO2, UBE2M, TOP3B, ZC3HAV1,
MZF1-AS1, BCL2L2, HOXB6, C1QL4, HOXB3, METTL26, BTG2, MCRIP2, EPB41, BTG2-DT, MIR6835, IGF2BP3, RNF225, MADCAM1, NRSN2-AS1, R3HDM4, TRIR, FASTK, C10orf95, SLC38A2, MIR17HG, ARID3A, SLC68A1, STMN1, PYGO2,
MYBL2, CCDC188, FLOT2, FLAD1, ARL16, HGS, DAZAP1, GET3, MIR4321, TMUB1, MED16, RNU6-9, LRRC56, SLC25A45, GSK3A, ZNF865, RPS15, HRAS, SRRM2-AS1, THBS3, CDKN2C, CLCF1, TMEM187, MUS81, SRRM2,
TRIM27, AGAP3, RNU6-850P, MIR193A, HCFC1, LINC01971, KLF1, PKN1, FAF1, MTX1, CFD, LY6G6D, FTL, AMH, C10orf95-AS1, NRSN2, AGBL5-AS1, MSRB1, LINC02560, LY6G6E, PPP1R27, H2BC8, RNU6-502P, TMCO1, H2AC8,
MCRIP1, MIR17, SLC27A4, ZNF3, ATG16L2, CNPY4, MIR18A, POM121L2, ATG9B, DHRS13, JMJD8, TAF6, FAM110D, RNU6-471P, UCK2, SUPT4H1, B3GALT4, MIR4646, BAX, MIR19A, SLC25A1, ZNF584, ABHD16A, LY6G6F, VARS1,
GCDH, RN7SL353P, PTH2, MIR4745, KREMEN2, MIR20A, GFY, MIR19B1, ISG20L2, IER5, BCL2L2-PABPN1, AGBL5-IT1, CDK10, HCFC1-AS1, SCARNA10, MIR92A1, ERF, LINC01993, IGLC3, MIR6873, CDK5, MIR150, H4C3, METTL25B, RNU5E-1,
ZNF385A, SLC17A7, FOSB, WFIKKN1, PFDN6, HFE, WDR46, SAPCD1, E4F1, LINC01311, MIR6834, SLC4A2, C1orf35, VPS11, MIR3620, ECI1, PKN3, SPATS2, OST4, FIZ1, RCSD1, IGLJ3, WDR90, NASP, GSC2,
PRPSAP1, POP7, CD52, RNU7-1, ESS2, C11orf68, THAP7-AS1, UBXN11, THAP7, C12orf57, DRAP1, PEAK3, SAPCD1-AS1, DNASE1L2, TMEM235, NFKBIE, SKIDA1, TK1, AFMID, C19orf25, HMGN2, IGLC2, PCBP1-AS1, SNORD96A, RNU5E-4P,
GATA1, OR2B2, NME4, ARF1, VGF, RRM2, IGLJ2, RGL2, EMILIN1, PGP, MLLT10, IGLC1, PTPN6, LINC00870, IGLJ1, LINC01451, FN3KRP, PIGZ, RNU5D-1, ZNF524, GAMT, MIR6088, CBX2, PLCB2, IQCC,
FBXO6, SNORD95, LINC01004, CCDC28B, EEF1G, CBFA2T3, LINC01353, KHK, AUP1, ERCC1, MRPL55, DOK1, PLCB2-AS1, RNU6-930P, DNASE2, MIR3202-1, ZNF672, HOXB5, FBXL18, KMT2E, ZNF217, RXRB, PA2G4, MBLAC1, FKBP5,
SPAG7, H1-6, SCAMP3, SLC39A7, MIR6721, KMT2E-AS1, PBXIP1, SMIM29, FAM222B, MRPL4, LETM2, HTRA2, RNU6-950P, DECR2, SLC1A5, ASB13, ABCB8, MIR6747, ZNF513, MIR4761, REXO1, MIR4653, NSD3, MIR4519, FADS2,
IGLL5, ERAL1, TMEM258, HOXB8, MIR762HG, PUF60, MIR6832, C1orf232, DPP7, RNY4P10, FEN1, RNU6ATAC7P, APC2, SLC29A1, MIR611, VPS52, SURF4, RPS18, GNB2, MIR5571, STUB1, SLC33A1, SNX17, EIF2B4, KIF2C,
REEP6, PCSK4, PHF1, GRIN1, STKLD1, FBXO2, FBXO5, RNU6-510P, EGFL8, ALKBH2, UNG, ZNF184, FAAP20, DLL3, PFAS, LINC00881, H3C6, FBXO44, FZD5, LINC01424, MELTF-AS1, DYRK3, UBE2G2, NFATC2IP, AKR1A1,
SLC20A1, KCNC3, RN7SL471P, RCCD1, SCAMP5, AGPAT1, ZNF593, ABT1, SF3A3, MMP23B, RNF5, EFNA2, BIRC5, MFRP, MIR3187, GANAB, TAOK2, WNK4, CIC, TROAP, ZNF280A, BRICD5, TRUB2, MIR6864, RPP25,
PLPPR3, PFN1, PPCDC, OR6S1, LZTR1, AGBL5, COQ4, NR1H2, PTPN7, CTC1, INO80E, MIR661, PLEKHJ1, HCG14, HEIH, DCDC2B, GPR19, LINC01011, NQO2, NAT14, MIR6865, LINC01836, PYCR2, HSD17B8, AHNAK,
LINC00847, HIRIP3, RNU6-1238P, IGLV3-1, MINCR, RNA5SP478, AZU1, MIR612, TUBB2B, PSMG4, ELANE, MIR4724, SPATA2L, FOXO3, SAC3D1, MIR6833, FANCG, ASIC3, C19orf48P, RPLP2, ENO3, SNX15, PIDD1, ASIC4, P2RX6,
SSC5D, PPM1G, SUMO2, IFFO1, NOTUM, VPS25, RN7SKP239, CEP131, ABHD17A, SF3A2, RNU6-487P, USP2, PTP4A3, USP2-AS1, DQX1, IQCH, LOXL3, RN7SL560P, SAP25, SET, TMEM277P, ESYT2, COX5A, SNORA52, PRMT1,
AP1S1, MAP4, TBL2, LENEP, KEAP1, NHERF2, TONSL, AAGAB, GZMM, AGER, ZNF688, SLC25A22, LINC00689, MIR6879, ARL2-SNX15, FCGRT, SPRYD4, ARL2, RNU5F-1, SNORD88C, SP3, RN7SL549P, ZNF367, LMNB1, MIR5088,
UFD1, INKA2-AS1, DDX20, COA3, CNTD1, ZNF628, INAFM2, MIR6789, FCN3, LMNB1-DT, VAPA, CDC45, LINC01354, RNASE4, HNRNPD, MIR219A1, VWA7, SSPOP, ANG, SLC3A2, C22orf39, OXLD1, INTS5, SH3BGRL3, TXLNA,
MIP, MIR146B, SNHG1, RACK1, PANO1, ZMYND8, CCDC137, AP2A2, MIR6741, ATF5, DUS3L, CD164L2, RNY3P11, HIRA, PERM1, CNBP, SELENOV, ZC3H4, SAE1, ZNF467, RING1, SERPINB6, IBA57-DT, ZNF696, SNAI1,
CELSR2, SNORD25, IBA57, MAP3K6, RNU6-416P, ITPKA, GDPD3, IL4I1, LINC01012, PLXDC1, NEU1, SNORD26, PBX2, GLI4, ZNF436-AS1, NUP62, TONSL-AS1, PPT2-EGFL8, MIR1908, KIFC1, PPP1R16A, PRKAA1, SNORD27, MYMX, FHOD1,
POLD4, RBSN, PPT2, AGFG2, C1QTNF5, PARD6B, RHBDL1, AGRN, SNORD28, ANKRD39, PCOLCE-AS1, DNAJC9-AS1, LINC01623, MIR92B, SYNGR2, NES, ZNF689, MIR6893, MIR6845, ZNF436, RNU7-103P, SCRIB, SCYL1, PRRT1, ANKRD23,
PSMD5, PRTN3, FXYD4, DDX39B-AS1, DDX39B, RNU1-52P, RNU1-108P, FOXH1, PRKCZ-AS1, DNAJC9, SNORD88A, RNVU1-34, TXN2, ZNF785, FBXO24, PCOLCE, ZGLP1, RNF187, IRF3, ZNF213-AS1, CUTA, SPHK1, REX1BD, SNORD30, ATP6V1G2-DDX39B,
GPSM3, LRRC20, NFKBIL1, SNORD88B, ZNF219, CDT1, SNORD84, ATN1, SEMA4C, SCRT1, BCL2L12, HID1-AS1, LRCH4, MIR4517, GPN3, RHOT2, PPP1R15A, SNORD22, ERMARD, ISYNA1, DYNLT2, CDC34, RN7SL744P, KCNH4, MRPS16,
DDR1, GPR3, PGAP6, TBC1D24, TMEM151B, UBAC1, RNU2-62P, GJC2, DDR1-DT, IFT56, COL11A2, H2BC4, CUEDC2, MIR23A, ARMC5, ATP6V1G2, LINGO3, MIR27A, VPS28, CDKN2D, FAM216A, GALNT12, SYNGAP1, H2AC6, MGAT4B,
PCLAF, MIR24-2, NPPB, GUK1, TRIP4, TNFRSF14, B3GAT3, SGMS1-AS1, AUNIP, TUT1, ECHS1, KLK1, DRD4, SPC24, HCG15, SGMS1, TULP2, MIR3944, TNFRSF14-AS1, NCAPH, TMEM179B, PCGF2, RNF4, MIR1227, SMG9,
NRBP2, C1orf159, TMEM214, MFAP1, NUCB1, KRI1, INSIG1, ZNF512B, UCKL1, PDE6G, ELF4, SQSTM1, NTN3, TCAP, HID1, ARMC12, PDE4A, IGLV4-3, ZFP62, EHD2, MIR148B, CHMP1A, MIR937, SPATA33, CD22,
CARINH, MIR6768, CEND1, VCP, UQCRHL, TEDC2, UBE2S, MIR1181, MIR6805, RAP1GAP, NAT16, HNRNPR, GMPPA, HCRT, MUC1, FKBPL, DGAT1, SBNO1, MIR8072, RABEP2, PTPN18, IGLV4-69, E2F3, DNAJB12, SRL,
MIR6748, WDR76, RPL28, NUDT8, MIR4751, NUP85, UCP2, ADM5, PUM2, SLC11A1, KCTD2, PNPLA2, PNMT, C21orf58, TMEM238, SLC16A3, NR2C2, LAPTM5, MAG, TMEM253, FES, REPIN1, NANOS3, SMAD3, BCL7B,
PCNT, ZNF75A, CIMAP1D, APRT, ZMIZ1, SERTAD3, H3C7, MTRF1L, RAMP2-AS1, TIGD7, RNA5SP392, RALGDS, ZCCHC3, SNORD117, TEPSIN, PPM1N, RNU6-362P, CCDC124, H2BC9, NDUFAF8, SLC25A11, CDC37, NAPSA, FGD5-AS1, RNF126,
GNB1L, TMEM223, RTL10, RHOC, CRABP2, MAPK1, RNU7-21P, POLR3E, RNF167, MYL6B, PAOX, MIR200CHG, DBP, PIGO, KIFC2, NR1D2, HAMP, RN7SL664P, PSMB3, ATF6B, MZF1, WEE1, ZNF7, PHF13, RNU6-97P,
PRXL2B, MIR6514, FKBP2, IRF2BP1, RNU7-107P, ZFTRAF1, PLLP, MIR200C, TLE5, TSSK3, RHEBL1, MIR6855, MOSPD3, ZMIZ1-AS1, ZFAT, PDIA4, MLST8, VIL1, NKIRAS1, DUSP1, CKAP2L, SMARCD2, CENPU, MTA2, CFAP99,
KLF10, ZFYVE28, MSLN, HOOK2, SLC66A1, ZNF687, MIR141, AKR7A2, SKI, SNORA38, STAT5A, ANP32E, CITED4, JPT1, MGAT1, SLC52A2, UCKL1-AS1, TIMELESS, ADAMTSL5, DHX9, PFN3, RNU2-17P, HNRNPL, NARF-IT1, CDC42BPG,
PLEKHA4, XXYLT1, C20orf96, RENBP, ATP6V0C, NOD1, DYNC2I1, MIR6787, COX20, SPACDR, MFN2, CPT1C, CPSF1, RNU6ATAC, CATSPERQ, PCYOX1, SLC39A4, EML3, DNMT3B, SAMD10, PNRC2, KLHL21, EIF3B, PPP1R14B, HEXIM1,
SLC34A1, RNU6-29P, H1-3, CYB561A3, ITPKC, ECE1, TMEM138, ROM1, SNX8, C19orf73, SRXN1, HNRNPUL1, GRK6, CLDN9, CNKSR1, PPFIA3, TSSK2, COQ8B, FDX2, LINC01063, DHDH, FOXRED2, SLC9A5, PLCD3, ARL8A,
SH3GL1, POLR3A, H4C7, RNA5SP440, ZYX, MAT2A, MRPL51, NDUFV1, TAF6L, MIR6740, PTPMT1, NDUFV1-DT, ACP4, VPS18, CELF1, NDUFS3, SON, GART, DIPK1B, RAMP2, FAM111A-DT, CBX4, TRMO, F12, FAM111A,
SNORD2, MIR1248, SNORA81, SNORA63, SNORA4, MARCKSL1, ZBTB7B, CISD3, CHAF1A, VPS16, HNRNPU, TLE2, ADAM15, PRPF6, RNA5SP473, LEFTY2, TNFRSF1B, DNAJC7, RN7SL693P, TAPBP, MIR7846, RAB33B, PCED1A, RNA5SP450, RNF26,
ACBD4, OR2V2, BMF, KMT5A, EIF4A2, RIPK1, LIN7B, MXRA7, ITPRIPL1, AMDHD2, C11orf98, PHF19, PFKFB3, SOX12, RPS24, RNU6-147P, CSKMT, ZG16, TEX14, CRYBG2, HSD17B1, BICDL3P, CHIT1, ZDHHC12, LASP1,
SNORA57, NFIX, RPL18, SPHK2, RFC4, FBXO4, AKIRIN2, PRSS16, DLL4, RHOF, MRPL40, PRRC2A, NARF-AS1, RAD51C, NCAPD2, FBXL19, SERTAD1, RN7SL265P, STX1A, PTBP3, SNAPC2, MIRLET7A1, MORN1
